Therapeutic Target Database, clinical trial target

Drugs by highest clinical status
Phase 2: ARQ 761 (inhibitor); Coenzyme Q10 analog (modulator); BioE-743 (modulator)
Investigative: NSC-354279 (inhibitor); Duroquinone (inhibitor); Ethyl Bis(4-hydroxy-2-oxo-2H-chromen-3-yl)acetate (inhibitor); 3-Benzyl-4-hydroxy-2H-benzo[h]chromen-2-one (inhibitor); NSC-106547 (inhibitor); 3-(3,4-Dimethylbenzyl)-4-hydroxy-2H-chromen-2-one (inhibitor); NSC-2113 (inhibitor); NSC-73410 (inhibitor); NSC-224124 (inhibitor); 3-Benzyl-4-hydroxy-6,7-dimethyl-2H-chromen-2-one (inhibitor); 4-Hydroxy-3-(1-naphthylmethyl)-2H-chromen-2-one (inhibitor); 3-Benzyl-4-hydroxy-2H-chromen-2-one (inhibitor); 2-Benzyl-1-hydroxy-3H-benzo[f]chromen-3-one (inhibitor); NSC-621351 (inhibitor); NSC-316158 (inhibitor); 4-amino-2H-chromen-2-one (inhibitor); NSC-275420 (inhibitor); ES-936 (inhibitor); Bishydroxy[2h-1-Benzopyran-2-One,1,2-Benzopyrone] (inhibitor); 4-Hydroxy-3-(2-naphthylmethyl)-2H-chromen-2-one (inhibitor); NSC-339583 (inhibitor); NSC-65069 (inhibitor); NSC-645827 (inhibitor); NSC-339580 (inhibitor); NSC-645808 (inhibitor); NSC-106080 (inhibitor); NSC-99528 (inhibitor); Flavin-Adenine Dinucleotide (inhibitor)

Function: The enzyme apparently serves as a quinone reductase in connection with conjugation reactions of hydroquinons involved in detoxification pathways as well as in biosynthetic processes such as the vitamin K-dependent gamma-carboxylation of glutamate residues in prothrombin synthesis.
EC number: EC 1.6.5.2
Class: NADH/NADPH oxidoreductase
Synonyms: Qui reductase 1; QR1; Phylloquinone reductase; Phylloqui reductase; NMOR1; NAD(P)H:quinone oxidoreductase 1; NAD(P)H dehydrogenase [quinone] 1; Menadione reductase; DTD; DT-diaphorase 1; DT-diaphorase; DIA4; Azoreductase
Gene: NQO1
Target: Quinone reductase 1 (NQO1)
